GDNF (Homo sapiens): relations recorded in MSigDB transcription factor motif sets

GDNF has its expression controlled by ATF1; ATF3; ATF6; BACH1; BACH2; BPTF; E4F1; ETS2; FOXF2; GFI1; HNF4A; IRF7; JUN; KAT2B; LEF1; MAZ; NR2F2; NR3C1; PDX1; PGR; PITX2; POU3F2; REPIN1; RXRA; RXRB.
GDNF has its expression controlled by SMAD1; SP1; TCF3; ZEB1.